# positive regulation of cGAS/STING signaling pathway

Organism: Drosophila melanogaster
Source: Gene Ontology annotations
Aspect: biological process
Evidence codes: IMP mutant phenotype

Any process that activates or increases the frequency, rate or extent of of cGAS/STING signaling pathway.

Genes annotated directly (1):
- CNT2 (Concentrative nucleoside transporter 2): involved in, IMP PMID:34965418

Identifier: GO:0141111
Parent terms: is a regulation of cytoplasmic pattern recognition receptor signaling pathway; is a positive regulation of pattern recognition receptor signaling pathway; is a positive regulation of intracellular signal transduction
Regulates: positively regulates cGAS/STING signaling pathway
